GO term: L-lysine:L-arginine antiporter activity
Species: Rattus norvegicus
Database: Gene Ontology annotations
Description: Enables the transfer of a solute or solutes from one side of a membrane to the other according to the reaction: L-lysine(out) + L-arginine(in) = L-lysine(in) + L-arginine(out).
Identifier: GO:0106439
Parent terms: is a L-lysine transmembrane transporter activity; is a antiporter activity; is a L-arginine transmembrane transporter activity
Aspect: molecular function
Evidence codes: ISO sequence orthology; ISS sequence or structural similarity

Genes annotated directly (3):
- Slc25a29 (solute carrier family 25 member 29): enables, ISS; ISO
- Slc7a6 (solute carrier family 7 member 6): enables, ISS; ISO
- Slc7a9 (solute carrier family 7 member 9): enables, ISS; ISO
